MASA syndrome
Rattus norvegicus, Alliance of Genome Resources disease annotations

A hereditary spastic paraplegia that is characterized by hydrocephalus, spasticity of the lower limbs, adducted thumbs, aphasia, seizures, agenesis of the corpus callosum and intellectual disability in the mild to moderate range.

Identifier: DOID:0060246
Synonyms: adducted thumb with mental retardation; clasped thumb and mental retardation; congenital clasped thumb with mental retardation; Crash syndrome; Gareis-Mason syndrome; hereditary spastic paraplegia 1
Parent terms: is a X-linked recessive disease; is a intellectual disability; is a syndrome; is a hereditary spastic paraplegia
Evidence codes: IEA electronic annotation

Associated genes (6):
- Nfasc (neurofascin): implicated via orthology, IEA based on Nrg (Dme), lad-2 (Cel), sax-7 (Cel)
- Chl1 (cell adhesion molecule L1-like): implicated via orthology, IEA based on Nrg (Dme), lad-2 (Cel)
- Nrcam (neuronal cell adhesion molecule): implicated via orthology, IEA based on Nrg (Dme), lad-2 (Cel)
- Trpm3 (transient receptor potential cation channel, subfamily M, member 3): implicated via orthology, IEA based on gtl-2 (Cel)
- Trpm7 (transient receptor potential cation channel, subfamily M, member 7): implicated via orthology, IEA based on gtl-2 (Cel)
- L1cam (L1 cell adhesion molecule): implicated via orthology, IEA based on L1CAM (Hsa), L1cam (Mmu), Nrg (Dme), lad-2 (Cel)
